Organism: Homo sapiens
Source: DisGeNET, all sources
Class: Disease or Syndrome

Score 0.3 or more (1):
RFC1

Score 0.1 to 0.3 (2):
- ESPN (espin)
- CLIC5 (CLIC family member 5)

Score below 0.1, mostly text-mined (4):
- CHAT (choline O-acetyltransferase)
- COCH (cochlin)
- PMP22 (peripheral myelin protein 22)
- CDH23 (cadherin related 23)

Disease: Bilateral Vestibulopathy
UMLS: C4255193
